Gene set: PKN1
Species: Homo sapiens
Database: Harmonizome dataset KEA Substrates of Kinases
Description: protein kinase N1. The protein encoded by this gene belongs to the protein kinase C superfamily. This kinase is activated by Rho family of small G proteins and may mediate the Rho-dependent signaling pathway. This kinase can be activated by phospholipids and by limited proteolysis. The 3-phosphoinositide dependent protein kinase-1 (PDPK1/PDK1) is reported to phosphorylate this kinase, which may mediate insulin signals to the actin cytoskeleton. The proteolytic activation of this kinase by caspase-3 or related proteases during apoptosis suggests its role in signal transduction related to apoptosis. Alternatively spliced transcript variants encoding distinct isoforms have been observed. [provided by RefSeq, Jul 2008] (NCBI Entrez Gene Database, 5585)
Link: http://www.ncbi.nlm.nih.gov/gene/5585
Set type: kinase
Association: substrate-kinase associations from low-throughput or high-throughput phosphoproteomics data
Measurement: association by data aggregation

Genes (14):
CLIP1 PKN1 MARCKS CDC25C CRYAB ZBTB49 H3C1 PPP1R14A MAPT HDAC5 HDAC9 TRAF1 EGFR RBMX2
